Phenotype: antennal lobe glomerulus DP1m
Species: Drosophila melanogaster
Database: FlyBase phenotype annotations (phenotypic class, or the anatomical structure affected)
Description: DP1 glomerulus medial to DP1l and lateral to DM1.
Identifier: FBbt:00007097
Synonyms: antennal lobe glomerulus DP1 medial compartment; DP1m
Parent terms: is a antennal lobe glomerulus DP1; is a adult olfactory antennal lobe glomerulus

Genes whose perturbation gives this phenotype (1):
- Ir64a (Ionotropic receptor 64a): Ir64a<MB05283> PMID:21085119
